gingival fibromatosis
Xenopus laevis, Alliance of Genome Resources disease annotations

A gingival overgrowth characterized by benign, slowly progressive, nonhemorrhagic, fibrous enlargement of the oral masticatory mucosa.

Identifier: DOID:0060466
Synonyms: fibromatosis gingivae; gingival fibromatoses; hereditary gingival fibromatosis; hereditary gingival hyperplasia
Parent terms: is a gingival overgrowth; is a Mouth Abnormalities
Child terms with annotated genes: gingival fibromatosis 1 (2); gingival fibromatosis 5 (2)
Evidence codes: IEA electronic annotation

Associated genes (2):
- sos1.L (SOS Ras/Rac guanine nucleotide exchange factor 1 L homeolog): implicated via orthology, IEA based on SOS1 (Hsa)
- sos1.S (SOS Ras/Rac guanine nucleotide exchange factor 1 S homeolog): implicated via orthology, IEA based on SOS1 (Hsa)

Further genes annotated to more specific terms (2):
- rest.L (RE1 silencing transcription factor L homeolog)
- rest.S (RE1 silencing transcription factor S homeolog)
